microRNA family: miR-299-3p (seed AUGUGGG)
Species: Homo sapiens
Database: TargetScanHuman 8.0
Description: Members: hsa-miR-299-3p UAUGUGGGAUGGUAAACCGCUU
Method: default predictions from seed matches in 3' UTRs; a lower score predicts stronger repression

Cumulative weighted context++ score -0.4 or lower (15):
ABCE1, ADD1, DCUN1D1, DNAJA2, FOXP4, HNRNPA0, LUC7L3, PTP4A1, RAB6A, SMIM43, TCF4, TGIF1, UBE2H, VEGFA, ZNF207

Score from -0.4 to -0.2 (30):
- TOP1 (DNA topoisomerase I)
- NTN1 (netrin 1)
- MEX3C (mex-3 RNA binding family member C)
- CHST2 (carbohydrate sulfotransferase 2)
- MARCHF7 (membrane associated ring-CH-type finger 7)
- ARAP3 (ArfGAP with RhoGAP domain, ankyrin repeat and PH domain 3)
- PAXBP1 (PAX3 and PAX7 binding protein 1)
- KNDC1 (kinase non-catalytic C-lobe domain containing 1)
- FOXN1 (forkhead box N1)
- MEFV (MEFV innate immunity regulator, pyrin)
- HYCC1 (hyccin PI4KA lipid kinase complex subunit 1)
- XKR7 (XK related 7)
- RUNX1T1 (RUNX1 partner transcriptional co-repressor 1)
- ACAN (aggrecan)
- PRAM1 (PML-RARA regulated adaptor molecule 1)
- STX7 (syntaxin 7)
- RSPH10B (radial spoke head 10 homolog B)
- LHX9 (LIM homeobox 9)
- ZNF664 (zinc finger protein 664)
- ATXN2 (ataxin 2)
- KIAA0087 (KIAA0087 lncRNA)
- ORAI3 (ORAI calcium release-activated calcium modulator 3)
- CHRM3 (cholinergic receptor muscarinic 3)
- GNG2 (G protein subunit gamma 2)
- PRPS1 (phosphoribosyl pyrophosphate synthetase 1)
- SP4 (Sp4 transcription factor)
- CCNT2 (cyclin T2)
- MYO3B (myosin IIIB)
- POGK (pogo transposable element derived with KRAB domain)
- TEX56P (testis expressed 56, pseudogene)

Score weaker than -0.2, or not scored (76):
- CDH24 (cadherin 24)
- NUP98 (nucleoporin 98 and 96 precursor)
- HECW1 (HECT, C2 and WW domain containing E3 ubiquitin protein ligase 1)
- IGF1 (insulin like growth factor 1)
- FBXL19 (F-box and leucine rich repeat protein 19)
- SUPT3H (SPT3 homolog, SAGA and STAGA complex component)
- EXOC7 (exocyst complex component 7)
- IGLON5 (IgLON family member 5)
- CAND1 (cullin associated and neddylation dissociated 1)
- DLGAP3 (DLG associated protein 3)
- AJAP1 (adherens junctions associated protein 1)
- PAIP2B (poly(A) binding protein interacting protein 2B)
- TRPM3 (transient receptor potential cation channel subfamily M member 3)
- APEX1 (apurinic/apyrimidinic endodeoxyribonuclease 1)
- CNNM4 (cyclin and CBS domain divalent metal cation transport mediator 4)
- BAZ1B (bromodomain adjacent to zinc finger domain 1B)
- SURF2 (surfeit 2)
- SEMA5A (semaphorin 5A)
- CAMTA2 (calmodulin binding transcription activator 2)
- HSD17B8 (hydroxysteroid 17-beta dehydrogenase 8)
- CUL3 (cullin 3)
- EPHA7 (EPH receptor A7)
- C6orf120 (chromosome 6 open reading frame 120)
- CTNNBL1 (catenin beta like 1)
- FBXO33 (F-box protein 33)
- GINS2 (GINS complex subunit 2)
- KREMEN1 (kringle containing transmembrane protein 1)
- PDE11A (phosphodiesterase 11A)
- IGSF10 (immunoglobulin superfamily member 10)
- RNF43 (ring finger protein 43)
- UST (uronyl 2-sulfotransferase)
- KLHL17 (kelch like family member 17)
- NGFR (nerve growth factor receptor)
- TMEM127 (transmembrane protein 127)
- ZNFX1 (zinc finger NFX1-type containing 1)
- PARVA (parvin alpha)
- HDAC7 (histone deacetylase 7)
- STEAP4 (STEAP4 metalloreductase)
- HNRNPR (heterogeneous nuclear ribonucleoprotein R)
- MUC19 (mucin 19, oligomeric (gene/pseudogene))
- ADGRA2 (adhesion G protein-coupled receptor A2)
- MYO1F (myosin IF)
- TIMM8A (translocase of inner mitochondrial membrane 8A)
- SLC26A1 (solute carrier family 26 member 1)
- MSI1 (musashi RNA binding protein 1)
- PRRG4 (proline rich and Gla domain 4)
- HPSE (heparanase)
- KLHL18 (kelch like family member 18)
- TPRG1 (tumor protein p63 regulated 1)
- CAMK1D (calcium/calmodulin dependent protein kinase ID)
- ZBTB10 (zinc finger and BTB domain containing 10)
- CACNG2 (calcium voltage-gated channel auxiliary subunit gamma 2)
- RAD9B (RAD9 checkpoint clamp component B)
- ORC6 (origin recognition complex subunit 6)
- GRAMD1B (GRAM domain containing 1B)
- MARCHF3 (membrane associated ring-CH-type finger 3)
- ITGAV (integrin subunit alpha V)
- KAT7 (lysine acetyltransferase 7)
- DACH1 (dachshund family transcription factor 1)
- KDM5A (lysine demethylase 5A)
- GADD45G (growth arrest and DNA damage inducible gamma)
- FGF2 (fibroblast growth factor 2)
- AIFM1 (apoptosis inducing factor mitochondria associated 1)
- GMEB1 (glucocorticoid modulatory element binding protein 1)
- PLEKHO1 (pleckstrin homology domain containing O1)
- CSRNP3 (cysteine and serine rich nuclear protein 3)
- MAP3K8 (mitogen-activated protein kinase kinase kinase 8)
- ENY2 (ENY2 transcription and export complex 2 subunit)
- GAREM1 (GRB2 associated regulator of MAPK1 subtype 1)
- ZBTB20 (zinc finger and BTB domain containing 20)
- TGFBR2 (transforming growth factor beta receptor 2)
- GIT1 (GIT ArfGAP 1)
- PLEKHA3 (pleckstrin homology domain containing A3)
- OTUD7B (OTU deubiquitinase 7B)
- MAP3K12 (mitogen-activated protein kinase kinase kinase 12)
- CNOT2 (CCR4-NOT transcription complex subunit 2)
